# midbrain hindbrain boundary neural plate

Organism: Danio rerio
Source: FishEnrichr library Phenotype GeneRIF
Set type: genes linked to the term through PubMed papers that mention both

Genes (12):
lgr4 her5 her11 gli1 fzd7b irx7 lgr6 ebf2 wnt8a gbx1 neurog1 gsk3ba
